TRAPP complex
Macaca mulatta, Gene Ontology annotations

A large complex that acts as a tethering factor involved in transporting vesicles from the ER through the Golgi to the plasma membrane. A TRAPP (transport protein particle) complex has a core set of proteins which are joined by specific subunits depending on the cellular component where a given TRAPP complex is active.

Identifier: GO:0030008
Synonyms: transport protein particle; transport protein particle complex
Parent terms: is a vesicle tethering complex; is a intracellular protein-containing complex
Child terms with annotated genes: TRAPPI protein complex (1); TRAPPII protein complex (8); TRAPPIII protein complex (4)
Aspect: cellular component
Evidence codes: IBA biological aspect of ancestor; IEA electronic annotation

Genes annotated directly (5):
- TRAPPC12 (trafficking protein particle complex subunit 12): part of, IBA; IEA
- TRAPPC3 (trafficking protein particle complex subunit 3): part of, IBA; IEA
- TRAPPC3L (trafficking protein particle complex subunit 3L): part of, IBA; IEA
- TRAPPC4 (trafficking protein particle complex subunit 4): part of, IEA; IBA
- TRAPPC6B (trafficking protein particle complex subunit 6B): part of, IBA

Genes annotated directly: part of, IEA (7):
TRAPPC2, TRAPPC1, TRAPPC10, TRAPPC5, TRAPPC8, TRAPPC11, TRAPPC9

Further genes annotated to more specific terms (4):
A0A1D5RHB2 TRAPPC13 TRAPPC14 TRAPPC2L
